Organism: Homo sapiens
Source: miEAA, NPInter mature

microRNAs (74):
hsa-miR-10b-3p, hsa-miR-1205, hsa-miR-1226-3p, hsa-miR-1236-3p, hsa-miR-1238-3p, hsa-miR-1253, hsa-miR-125a-3p, hsa-miR-125b-2-3p, hsa-miR-126-3p, hsa-miR-1265, hsa-miR-1304-5p, hsa-miR-136-3p, hsa-miR-138-2-3p, hsa-miR-145-3p, hsa-miR-15a-3p, hsa-miR-15b-3p, hsa-miR-16-1-3p, hsa-miR-1913, hsa-miR-193b-3p, hsa-miR-195-3p, hsa-miR-196a-3p, hsa-miR-2052, hsa-miR-214-3p, hsa-miR-216a-3p, hsa-miR-23b-3p,
hsa-miR-296-3p, hsa-miR-3065-3p, hsa-miR-3120-3p, hsa-miR-3162-5p, hsa-miR-3164, hsa-miR-3183, hsa-miR-3200-3p, hsa-miR-320a-3p, hsa-miR-320b, hsa-miR-320c, hsa-miR-320d, hsa-miR-320e, hsa-miR-330-3p, hsa-miR-335-3p, hsa-miR-34b-3p, hsa-miR-377-3p, hsa-miR-379-3p, hsa-miR-411-3p, hsa-miR-424-3p, hsa-miR-425-5p, hsa-miR-4259, hsa-miR-4299, hsa-miR-4314, hsa-miR-4429, hsa-miR-450b-3p,
hsa-miR-452-3p, hsa-miR-455-3p, hsa-miR-495-3p, hsa-miR-496, hsa-miR-497-3p, hsa-miR-500a-3p, hsa-miR-502-3p, hsa-miR-509-3-5p, hsa-miR-509-3p, hsa-miR-520g-3p, hsa-miR-520h, hsa-miR-545-3p, hsa-miR-548d-3p, hsa-miR-589-3p, hsa-miR-624-3p, hsa-miR-625-3p, hsa-miR-646, hsa-miR-649, hsa-miR-657, hsa-miR-665, hsa-miR-6838-5p, hsa-miR-761, hsa-miR-769-3p, hsa-miR-877-3p

microRNA set: CRKL
